positive regulation of lymphoid progenitor cell differentiation
Homo sapiens, Gene Ontology annotations

Any process that activates or increases the frequency, rate or extent of lymphoid progenitor cell differentiation.

Identifier: GO:1905458
Synonyms: up regulation of lymphoid progenitor cell differentiation; up-regulation of lymphoid progenitor cell differentiation; upregulation of lymphoid progenitor cell differentiation
Parent terms: is a positive regulation of hematopoietic progenitor cell differentiation; is a regulation of lymphoid progenitor cell differentiation
Regulates: positively regulates lymphoid progenitor cell differentiation
Child terms with annotated genes: positive regulation of pro-T cell differentiation (1); positive regulation of pro-B cell differentiation (1)
Aspect: biological process
Evidence codes: IEA electronic annotation; ISS sequence or structural similarity

Genes annotated directly (1):
- ZNHIT1 (zinc finger HIT-type containing 1): involved in, ISS; IEA

Further genes annotated to more specific terms (2):
- ZBTB1 (zinc finger and BTB domain containing 1)
- NUDT21 (nudix hydrolase 21)
